Organism: Homo sapiens
Source: Harmonizome dataset DisGeNET Gene-Disease Associations
Set type: disease
Association: gene-disease associations curated from genetic association studies
Measurement: genetic association by data aggregation from genome-wide association and other genetic association studies

Genes (8):
- ACCS (1-aminocyclopropane-1-carboxylate synthase homolog (inactive))
- ACSS2 (acyl-CoA synthetase short chain family member 2)
- CCNB3 (cyclin B3)
- EGLN1 (egl-9 family hypoxia inducible factor 1)
- HIF1A (hypoxia inducible factor 1 subunit alpha)
- MDM2 (MDM2 proto-oncogene)
- PLA2G15 (phospholipase A2 group XV)
- SMUG1 (single-strand-selective monofunctional uracil-DNA glycosylase 1)

Gene list: Retroperitoneal Sarcoma
A malignant retroperitoneal cancer and sarcoma that is located_in the retroperitoneal space. (Human Disease Ontology, DOID_12341)
Link: https://www.disgenet.org/browser/0/1/0/C0585129
